Organism: Rattus norvegicus
Source: miEAA, TransmiR Transcription factors precursor

microRNAs (1):
rno-mir-145

microRNA set: Sox2
